Organism: Homo sapiens
Source: DSigDB
Evidence: PubChem bioassay activity

Targets (1):
- TDP1 (tyrosyl-DNA phosphodiesterase 1): Potency 7.3078 uM

Compound: 4-Benzyl-1(2H)-phthalazinone
